# nematode larval stage

Organism: Caenorhabditis briggsae
Source: WormBase development annotations

The stage that begins after hatching and ends when the nematode becomes adult.

Genes expressed at this stage (1):
- CBG02702 (Protein CBG02702): WBPaper00044493

Further genes annotated to more specific terms (6):
- Cbr-ges-1 (Protein CBR-GES-1)
- CBG05942 (Protein CBG05942)
- CBG13460 (Protein CBG13460)
- CBG11663
- Cbr-fog-3 (Protein CBR-FOG-3)
- Cbr-hda-1 (Protein CBR-HDA-1)

Identifier: WBls:0000105
Synonyms: larva nematode; nematode larva
Parent terms: is a Nematode life stage
Child terms with annotated genes: larva Ce (4); L1 (2); L2 (2); L3 (3); L4 (4)
